# donor selection

Organism: Saccharomyces cerevisiae S288C
Source: Gene Ontology annotations
Aspect: biological process
Evidence codes: IDA direct assay; IEA electronic annotation; IGI genetic interaction; IMP mutant phenotype; IPI physical interaction

The process that determines which donor locus a cell uses, in preference to another, in mating type switching.

Genes annotated directly (6):
- FDO1 (Fdo1p): involved in, IMP PMID:27257873; IPI with FKH1 PMID:27257873
- FKH1 (forkhead family transcription factor FKH1): involved in, IGI with FKH2 PMID:12183363; IMP PMID:12183363; IGI with CHL1 PMID:16809780; IMP PMID:16809780; 1 more
- YKU80 (ATP-dependent DNA helicase YKU80): involved in, IDA PMID:16166630; IMP PMID:16166630; IGI with FKH1 PMID:16809780; IMP PMID:16809780
- MPH1 (3'-5' DNA helicase): involved in, IMP PMID:27257873; IPI with FKH1 PMID:27257873
- CKA1 (casein kinase 2 catalytic subunit CKA1): involved in, IGI with CKA2 PMID:22496671; IEA
- CKA2 (casein kinase 2 catalytic subunit CKA2): involved in, IGI with CKA1 PMID:22496671; IEA

Identifier: GO:0007535
Parent terms: is a developmental process involved in reproduction; is a cellular developmental process; part of mating type switching
